Gene list: abnormal cranium morphology
Species: Mus musculus (genes given as human orthologs)
Database: Harmonizome dataset MPO Gene-Phenotype Associations
Description: any structural anomaly of the bones of the head (Mammalian Phenotype Ontology, MP_0000438)
Link: http://www.informatics.jax.org/searches/Phat.cgi?id=MP:0000438
Set type: phenotype
Association: gene-phenotype associations from phenotyping studies of knockout mice
Measurement: association by various assays depending on phenotype

Genes (428):
BMPER CCDC39 NSUN2 PAX6 CDX1 FANCA POSTN ZNF521 TFPI DNASE1L2 DMP1 WNT9A PAX1 EGFR DISP1 DLL3 PITX1 HYDIN PEX2 IDUA EDNRB NSD2 PITX2 MNT PAPPA2
FOS ASXL1 GLG1 TGFB1 GJA1 HAT1 EHD1 CDON SOCS7 MYH10 SH3PXD2B EDNRA NPPC DLG1 MYSM1 FAM20C HOXA3 PYGO2 GLI3 SRA1 PDS5B MAFB FGFR2 TMEM67 CBX2
FGF18 PTCH1 TBX22 CPAP RYR1 COL18A1 PCGF2 EVC2 SATB2 AXIN2 E2F5 SUMF1 WDR19 HDAC8 CACNA1S SPRY4 FGFR3 ERF PTH ROR2 TYRP1 NFIC TBX15 COL27A1 SCHIP1
TGFB2 SLC27A4 TP73 TP63 APC OSTM1 PDPK1 AP2B1 APAF1 GSK3A ATF4 IFT25 CELSR1 RUNX2 TSHZ1 TGIF1 AMER1 GBX2 SIX1 ECE1 LPAR4 ATXN1L MBOAT7 ALX4 HMX1
NME5 ZEB1 SLX4 RYK ANXA1 HYAL2 CHST11 CTSK SIRT1 PPT1 NDST1 COL1A1 AMELY LAMA5 PSIP1 RGMA PBX1 RAF1 LAMA2 DLX2 E2F4 ANO6 HECTD1 ZMPSTE24 PRKG2
AKR1A1 FOXC1 FOXG1 SLC26A2 DYM ACAN FOXI1 LMNB1 MSX1 MECP2 HOXD1 SOSTDC1 UBE3B SHH DMRT3 SKI DNAH5 DAAM2 EIF4H DNAI1 RSPO2 FOXF2 PAX9 ACVR2A SOX11
TIPARP MECOM TRPS1 GSC IFT80 DNMT3B CDK5RAP2 KIF14 DDR1 SUFU MARCKS CYP26B1 DMRT2 MSI1 RPL38 DLX6 MMP2 HAPLN1 ISL1 FBLN1 NME7 KLF2 SOX9 LTBP1 CYP51A1
STK36 CCN3 ANKH TCOF1 CTNNB1 NPHP3 FLVCR1 INHBA EDA MAST4 GRB2 SGPL1 CSF1R FGFRL1 PRDM16 ROBO1 ARL6 FBN1 JAM3 SSBP3 HOXA2 TACC3 TNF PLCB1 PHC1
CSRNP1 SOS1 BRAF GDF6 TNFRSF11A TNFRSF11B CDO1 FOXI3 TWIST1 CLCN7 CREBBP HOXA1 SP3 IFNG SMPD3 KAT6B SMG1 NPR3 DUSP6 DCTN5 FKRP BNC2 HTT IDS SLC39A13
DIAPH1 SIM2 KAT14 BCL11B GAS1 IL4 TRIP11 PFAS TMEM107 KAT6A SALL4 TBX18 ATR WNT5A TOM1L2 ALDH1A3 JAG2 SCUBE1 PKD1 LLGL1 XYLT1 TFAP2A RFNG C10orf120 ALKBH1
ALPL GTF2IRD1 LTBP3 SMC3 YBX1 EYA1 EFNB1 NPR2 MMP16 ALX1 PKDCC SFN TNFSF11 OTULIN SIRT6 FREM1 SF3B2 PCSK6 ZIC3 PRKRA GUSB NEK1 TP53BP2 GJB2 GRHL2
FOXC2 FOXA2 BAZ1B CITED2 NFIX AGAP1 BMP4 LRP2 SPEF2 PTH1R DPCD CCND1 DDR2 IHH PAK1IP1 COL11A1 PHEX SGSH TWSG1 KDM4B RARA VEGFA HDAC4 THRB PDGFRA
MKS1 MED31 POU3F4 CASP3 PC ZFAND5 FGF9 AMBN MMP14 MBTD1 CHUK NKX3-2 GPC3 CRKL PSEN1 PRRX1 SH3BP2 KDM6A SETD5 HRAS LRP5 LMO4 HOXD4 NIPBL BMP5
SIX3 CASK THRA OTX1 MSX2 PHF20 ARID5B SHROOM3 LMX1A SMAD2 FIGN MIR140 DSCAM DNAAF4 SLC4A4 EGR2 LMNA HOXD3 DNM3OS RND3 SC5D RPS6KA3 BMP7 BMP1 ZIC5
HHAT FUZ WNT1 CHRD ARSB HAND2 ITGB1BP1 OTX2 NOG KCNJ2 TBX1 NELL1 NXN ATMIN DHRS3 DRC1 CCN2 SUCO IRF6 ANKRD11 PTHLH RARB RARG SOX5 PAX7
IFT57 CBFB PGAP1 LEF1 IFT88 PTK7 CHD7 XPNPEP1 IFT27 CTNNBIP1 PTPN9 L1CAM DLX5 SMARCA4 EVC CNBP COL2A1 GLI2 CSF1 TCF15 CEP290 EDN1 PAPSS2 NABP2 DYNC2H1
GAD1 SIK3 SLC25A21 IL10 NKD1 PTPN11 HIC1 LMX1B IL12B PEX11B DKK1 LRP6 BRD4 ITGB1 RAI1 FGFR1 RPGRIP1L MN1 EXOC3L2 POU3F3 HSPG2 NAPA DNAH11 CYCS COL11A2
ANTXR1 ABL1 PRICKLE1
